Disease: lung disease
Species: Danio rerio
Database: Alliance of Genome Resources disease annotations
Description: A lower respiratory tract disease in which the function of the lungs is adversely affected by narrowing or blockage of the airways resulting in poor air flow, a loss of elasticity in the lungs that produces a decrease in the total volume of air that the lungs are able to hold, and clotting, scarring, or inflammation of the blood vessels that affect the ability of the lungs to take up oxygen and to release carbon dioxide.
Identifier: DOID:850
Synonyms: LUNG DISEASE, NON-SPECIFIC; lung diseases; Pulmonary Disease; pulmonary diseases
Parent terms: is a lower respiratory tract disease
Child terms with annotated genes: immunodeficiency 107 (2); immunodeficiency 131 (3); lung-brain developmental disorder (2); syndromic microphthalmia 9 (1); respiratory failure (139); pulmonary alveolar microlithiasis (2); pulmonary alveolar proteinosis (8); alveolar echinococcosis (7); paracoccidioidomycosis (13); newborn respiratory distress syndrome (26); alpha 1-antitrypsin deficiency (7); cystic fibrosis (121); cystic echinococcosis (8); acute chest syndrome (10); obstructive lung disease (535); middle lobe syndrome (2); bronchiolitis (54); pulmonary tuberculosis (127); interstitial lung disease (293); lymphangioleiomyomatosis (22); scimitar syndrome (2); pneumonia (125); pulmonary artery disease (23); pulmonary hypertension (339); hepatopulmonary syndrome (7); Lung Agenesis (1); Lung Injury (103); Pulmonary Atelectasis (2); Lung Neoplasms (627); Fungal Lung Diseases (58); Bacterial Lung Diseases (45); pulmonary eosinophilia (7); toxocariasis (1)
Further genes annotated only to more specific terms: 1276
Evidence codes: IEA electronic annotation

Associated genes (213):
- csf3a: marker via orthology, IEA based on Csf3 (Rno) | implicated via orthology, IEA based on CSF3 (Hsa)
- foxa1: marker via orthology, IEA based on Foxa1 (Rno)
- ifng1r: marker via orthology, IEA based on IFNG (Hsa)
- cyp1a: implicated via orthology, IEA based on Cyp1a1 (Rno)
- casp3b: marker via orthology, IEA based on Casp3 (Rno)
- tacr1a: implicated via orthology, IEA based on Tacr1 (Rno)
- cbx7b: marker via orthology, IEA based on CBX7 (Hsa)
- sele: marker via orthology, IEA based on Sele (Rno), Selp (Rno)
- fas: marker via orthology, IEA based on Fas (Rno)
- gstp1.1: implicated via orthology, IEA based on GSTP1 (Hsa)
- nppa: implicated via orthology, IEA based on NPPA (Hsa)
- mt-co2: marker via orthology, IEA based on Mt-co2 (Rno)
- adora2aa: implicated via orthology, IEA based on Adora2a (Rno)
- pecam1b: marker via orthology, IEA based on Pecam1 (Rno)
- gja1b: marker via orthology, IEA based on Gja1 (Rno)
- gpx3 (glutathione peroxidase 3): marker via orthology, IEA based on Gpx3 (Rno)
- nqo1: implicated via orthology, IEA based on NQO1 (Hsa)
- nod2: implicated via orthology, IEA based on Nod2 (Rno)
- tgfb1b: implicated via orthology, IEA based on TGFB1 (Hsa)
- proca: implicated via orthology, IEA based on PROC (Hsa)
- cxcl8b.3: implicated via orthology, IEA based on Cxcl6 (Rno) | marker via orthology, IEA based on CXCL8 (Hsa)
- mylkb: implicated via orthology, IEA based on MYLK (Hsa)
- il13: marker via orthology, IEA based on IL13 (Hsa)
- mhc2dbb: implicated via orthology, IEA based on HLA-DPB1 (Hsa)
- mpx: implicated via orthology, IEA based on MPO (Hsa)
- col4a3: marker via orthology, IEA based on COL4A3 (Hsa)
- tlr2: implicated via orthology, IEA based on TLR2 (Hsa)
- vipb: implicated via orthology, IEA based on Vip (Rno)
- got1: marker via orthology, IEA based on Got1 (Rno)
- caspa: marker via orthology, IEA based on Casp12 (Rno)
- sftpba: marker via orthology, IEA based on SFTPB (Hsa), Sftpb (Rno)
- ppp1r9bb: marker via orthology, IEA based on PPP1R9B (Hsa)
- trpa1a: implicated via orthology, IEA based on Trpa1 (Rno)
- casp3a: marker via orthology, IEA based on Casp3 (Rno)
- nr3c1: implicated via orthology, IEA based on NR3C1 (Hsa) | marker via orthology, IEA based on Nr3c1 (Rno)
- nfkbiab: marker via orthology, IEA based on Nfkbia (Rno)
- mhc2dgb: implicated via orthology, IEA based on HLA-DPB1 (Hsa)
- col5a2b: marker via orthology, IEA based on COL5A2 (Hsa)
- ednrab: implicated via orthology, IEA based on EDNRA (Hsa)
- icam3: marker via orthology, IEA based on Icam1 (Rno)
- pdgfbb: marker via orthology, IEA based on Pdgfb (Rno)
- eya1: marker via orthology, IEA based on Eya1 (Rno)
- mhc2dcb (major histocompatibility complex class II DCB gene): implicated via orthology, IEA based on HLA-DPB1 (Hsa)
- irf1b: marker via orthology, IEA based on Irf1 (Rno)
- zgc:101810: marker via orthology, IEA based on ACTR2 (Hsa)
- epx (eosinophil peroxidase): implicated via orthology, IEA based on MPO (Hsa)
- ptch2: marker via orthology, IEA based on Ptch1 (Rno)
- pdgfba: marker via orthology, IEA based on Pdgfb (Rno)
- il17a/f3: marker via orthology, IEA based on Il17a (Rno), Il17f (Rno)
- egfra: marker via orthology, IEA based on EGFR (Hsa), Egfr (Rno)
- apex1: marker via orthology, IEA based on Apex1 (Rno)
- ndnl2: implicated via orthology, IEA based on NSMCE3 (Hsa)
- si:ch211-114c12.5: implicated via orthology, IEA based on MEFV (Hsa)
- ccr11.1: implicated via orthology, IEA based on CCR2 (Hsa) | marker via orthology, IEA based on CCR2 (Hsa)
- myca: marker via orthology, IEA based on Myc (Rno)
- casp8: marker via orthology, IEA based on Casp8 (Rno)
- f2rl1.1: marker via orthology, IEA based on F2rl1 (Rno)
- faslg: marker via orthology, IEA based on Faslg (Rno)
- ifng1: marker via orthology, IEA based on IFNG (Hsa), Ifng (Rno)
- tacr1b: implicated via orthology, IEA based on Tacr1 (Rno)
- creb5b: marker via orthology, IEA based on CREB5 (Hsa)
- opa1: marker via orthology, IEA based on Opa1 (Rno)
- mmp20a: marker via orthology, IEA based on Mmp7 (Rno)
- p2ry12: implicated via orthology, IEA based on P2ry12 (Rno)
- akt1: marker via orthology, IEA based on Akt1 (Rno)
- fosaa: marker via orthology, IEA based on Fos (Rno)
- timp2b: implicated via orthology, IEA based on Timp2 (Rno)
- vegfab: marker via orthology, IEA based on Vegfa (Rno)
- il12ba: marker via orthology, IEA based on Il12b (Rno)
- cdh13: implicated via orthology, IEA based on CDH13 (Hsa), Cdh13 (Rno)
- c5ar1: marker via orthology, IEA based on C5ar1 (Rno)
- mylka: implicated via orthology, IEA based on MYLK (Hsa)
- ptgs2a (prostaglandin-endoperoxide synthase 2a): marker via orthology, IEA based on Ptgs2 (Rno)
- flt1 (fms related receptor tyrosine kinase 1): implicated via orthology, IEA based on Flt1 (Rno)
- pparg: marker via orthology, IEA based on Pparg (Rno)
- pawr (PRKC, apoptosis, WT1, regulator): marker via orthology, IEA based on Pawr (Rno)
- vcam1b: marker via orthology, IEA based on Vcam1 (Rno)
- ccr2: implicated via orthology, IEA based on CCR2 (Hsa) | marker via orthology, IEA based on CCR2 (Hsa)
- gsnb: marker via orthology, IEA based on Gsn (Rno)
- actr2a: marker via orthology, IEA based on ACTR2 (Hsa)
- ercc2: implicated via orthology, IEA based on ERCC2 (Hsa)
- bdkrb2: implicated via orthology, IEA based on Bdkrb2 (Rno)
- si:dkey-10h3.1: implicated via orthology, IEA based on Fcgr1a (Rno)
- cbx5: implicated via orthology, IEA based on CBX5 (Hsa)
- nos2b: marker via orthology, IEA based on Nos2 (Rno)
- c3a.4: marker via orthology, IEA based on C3 (Rno)
- ccl38.1 (chemokine (C-C motif) ligand 38, duplicate 1): marker via orthology, IEA based on Ccl2 (Rno)
- il17c (interleukin 17c): marker via orthology, IEA based on Il17c (Rno)
- ercc3: implicated via orthology, IEA based on ERCC3 (Hsa)
- si:ch73-208g10.1: marker via orthology, IEA based on Icam1 (Rno)
- mtor: implicated via orthology, IEA based on MTOR (Hsa)
- ptprbl: marker via orthology, IEA based on PTPRB (Hsa)
- gata2a: marker via orthology, IEA based on Gata2 (Rno)
- zgc:194990: implicated via orthology, IEA based on MEFV (Hsa)
- col5a2a (collagen, type V, alpha 2a): marker via orthology, IEA based on COL5A2 (Hsa)
- mhc2d8.45b1: implicated via orthology, IEA based on HLA-DPB1 (Hsa)
- tlr9: marker via orthology, IEA based on TLR9 (Hsa)
- cxcl8b.1: marker via orthology, IEA based on CXCL8 (Hsa)
- gstt1b (glutathione S-transferase theta 1b): implicated via orthology, IEA based on GSTT1 (Hsa)
- il15: marker via orthology, IEA based on IL15 (Hsa)
- esr2a: implicated via orthology, IEA based on Esr2 (Rno)
- zgc:103601: implicated via orthology, IEA based on NAT2 (Hsa); IEA based on NAT1 (Hsa)
- gsr: marker via orthology, IEA based on Gsr (Rno)
- ada: marker via orthology, IEA based on Ada (Rno)
- insb: implicated via orthology, IEA based on INS (Hsa)
- il17a/f1: marker via orthology, IEA based on Il17a (Rno), Il17f (Rno)
- ccl35.2: marker via orthology, IEA based on Ccl2 (Rno), Ccl4 (Rno), Ccl5 (Rno) | implicated via orthology, IEA based on Ccl4 (Rno)
- gstm.1: implicated via orthology, IEA based on GSTM1 (Hsa)
- cftr: implicated via orthology, IEA based on CFTR (Hsa)
- adra2a (adrenoceptor alpha 2A): marker via orthology, IEA based on Adra2a (Rno)
- il22: implicated via orthology, IEA based on IL22 (Hsa)
- six1b: marker via orthology, IEA based on SIX1 (Hsa), Six1 (Rno)
- shhb: marker via orthology, IEA based on Shh (Rno)
- plaua: marker via orthology, IEA based on Plau (Rno); IEA based on PLAU (Hsa)
- mfn2: marker via orthology, IEA based on Mfn2 (Rno)
- c3a.2: marker via orthology, IEA based on C3 (Rno)
- mfn1b: marker via orthology, IEA based on Mfn1 (Rno)
- ccl38.6: marker via orthology, IEA based on Ccl2 (Rno)
- casp7: implicated via orthology, IEA based on CASP7 (Hsa)
- aff4: marker via orthology, IEA based on Aff4 (Rno)
- cyp2y3: marker via orthology, IEA based on Cyp2b1 (Rno)
- igf2b: marker via orthology, IEA based on Igf2 (Rno)
- mif: marker via orthology, IEA based on MIF (Hsa) | implicated via orthology, IEA based on MIF (Hsa), Mif (Rno)
- c3a.1: marker via orthology, IEA based on C3 (Rno)
- adar: implicated via orthology, IEA based on Adar (Rno)
- cntn2: marker via orthology, IEA based on CNTN2 (Hsa)
- si:ch73-54f23.4: implicated via orthology, IEA based on MEFV (Hsa)
- si:dkey-63b1.1: implicated via orthology, IEA based on Bdkrb2 (Rno)
- cbx7a: marker via orthology, IEA based on CBX7 (Hsa)
- nos2a: marker via orthology, IEA based on Nos2 (Rno)
- ptprb: marker via orthology, IEA based on PTPRB (Hsa)
- il1rl1: marker via orthology, IEA based on IL1RL1 (Hsa)
- zgc:153993: marker via orthology, IEA based on Bax (Rno)
- erbb2: implicated via orthology, IEA based on Erbb2 (Rno)
- igf1: marker via orthology, IEA based on IGF1 (Hsa)
- si:rp71-1f1.5: implicated via orthology, IEA based on NAT2 (Hsa); IEA based on NAT1 (Hsa)
- csf3b: implicated via orthology, IEA based on CSF3 (Hsa)
- tlr4ba: implicated via orthology, IEA based on Tlr4 (Rno)
- il10: marker via orthology, IEA based on IL10 (Hsa), Il10 (Rno)
- hspa5: marker via orthology, IEA based on Hspa5 (Rno)
- trpa1b: implicated via orthology, IEA based on Trpa1 (Rno)
- ern2: marker via orthology, IEA based on Ern1 (Rno)
- abca3b (ATP binding cassette subfamily A member 3b): implicated via orthology, IEA based on ABCA3 (Hsa)
- atp1a2a: implicated via orthology, IEA based on Atp1a2 (Rno)
- gstp1.2: implicated via orthology, IEA based on GSTP1 (Hsa)
- tp53: implicated via orthology, IEA based on Tp53 (Rno)
- igf2a: marker via orthology, IEA based on Igf2 (Rno)
- serping1: implicated via orthology, IEA based on SERPING1 (Hsa)
- axin2: marker via orthology, IEA based on Axin2 (Rno)
- plaub: marker via orthology, IEA based on Plau (Rno); IEA based on PLAU (Hsa)
- ednraa: implicated via orthology, IEA based on EDNRA (Hsa)
- cat: marker via orthology, IEA based on Cat (Rno) | implicated via orthology, IEA based on CAT (Hsa), Cat (Rno)
- timp2a: implicated via orthology, IEA based on Timp2 (Rno)
- mfn1a: marker via orthology, IEA based on Mfn1 (Rno)
- si:dkey-219e21.2: implicated via orthology, IEA based on MEFV (Hsa)
- adora2ab: implicated via orthology, IEA based on Adora2a (Rno)
- il1fma: marker via orthology, IEA based on Il1rn (Rno)
- egr1: marker via orthology, IEA based on Egr1 (Rno)
- caspbl: marker via orthology, IEA based on Casp12 (Rno)
- serpinc1 (serpin peptidase inhibitor, clade C (antithrombin), member 1): implicated via orthology, IEA based on SERPINC1 (Hsa)
- mmp2: marker via orthology, IEA based on Mmp2 (Rno)
- six1a: marker via orthology, IEA based on SIX1 (Hsa), Six1 (Rno)
- ccl35.1: marker via orthology, IEA based on Ccl4 (Rno), Ccl5 (Rno) | implicated via orthology, IEA based on Ccl4 (Rno)
- atrx: marker via orthology, IEA based on ATRX (Hsa)
- hmox1a (heme oxygenase 1a): marker via orthology, IEA based on Hmox1 (Rno)
- tnfb: marker via orthology, IEA based on TNF (Hsa)
- egfrb (epidermal growth factor receptor b (erythroblastic leukemia viral (v-erb-b) oncogene homolog, avian)): marker via orthology, IEA based on EGFR (Hsa)
- tgfb1a (transforming growth factor, beta 1a): implicated via orthology, IEA based on TGFB1 (Hsa) | marker via orthology, IEA based on Tgfb1 (Rno)
- selp: marker via orthology, IEA based on Sele (Rno), Selp (Rno)
- sftpbb (surfactant protein Bb): marker via orthology, IEA based on SFTPB (Hsa)
- cav1 (caveolin 1): marker via orthology, IEA based on Cav1 (Rno)
- tnfa (tumor necrosis factor a (TNF superfamily, member 2)): marker via orthology, IEA based on TNF (Hsa), Tnf (Rno) | implicated via orthology, IEA based on Tnf (Rno)
- esr2b: implicated via orthology, IEA based on Esr2 (Rno)
- creb5a: marker via orthology, IEA based on CREB5 (Hsa)
- fgf2 (fibroblast growth factor 2): implicated via orthology, IEA based on Fgf2 (Rno)
- kdr: marker via orthology, IEA based on Kdr (Rno)
- mbl2: marker via orthology, IEA based on SFTPD (Hsa); IEA based on Sftpd (Rno) | implicated via orthology, IEA based on SFTPD (Hsa)
- fosab: marker via orthology, IEA based on Fos (Rno)
- mycb: marker via orthology, IEA based on Myc (Rno)
- ptgs2b: marker via orthology, IEA based on Ptgs2 (Rno)
- ephx2: implicated via orthology, IEA based on Ephx2 (Rno)
- bcl2a (BCL2 apoptosis regulator a): marker via orthology, IEA based on Bcl2 (Rno)
- si:zfos-411a11.2: marker via orthology, IEA based on Cyp2b1 (Rno)
- ace2: implicated via orthology, IEA based on ACE2 (Hsa)
- si:dkey-78a14.4: implicated via orthology, IEA based on NAT2 (Hsa); IEA based on NAT1 (Hsa)
- hmgb1a: marker via orthology, IEA based on Hmgb1 (Rno)
- cxcl8a: marker via orthology, IEA based on CXCL8 (Hsa)
- mul1: marker via orthology, IEA based on Mul1 (Rno)
- ercc6: implicated via orthology, IEA based on ERCC6 (Hsa)
- thbd: marker via orthology, IEA based on Thbd (Rno) | implicated via orthology, IEA based on THBD (Hsa)
- pak1: implicated via orthology, IEA based on Pak1 (Rno)
- gstt1a: implicated via orthology, IEA based on GSTT1 (Hsa)
- ins: implicated via orthology, IEA based on INS (Hsa)
- bida (BH3 interacting domain death agonist): marker via orthology, IEA based on Bid (Rno)
- il1b: implicated via orthology, IEA based on IL1B (Hsa) | marker via orthology, IEA based on Il1b (Rno)
- il17a/f2 (interleukin 17a/f2): marker via orthology, IEA based on Il17a (Rno)
- caspb: marker via orthology, IEA based on Casp12 (Rno)
- baxa: marker via orthology, IEA based on Bax (Rno)
- gsna: marker via orthology, IEA based on Gsn (Rno)
- zgc:101040: implicated via orthology, IEA based on NAT1 (Hsa); IEA based on NAT2 (Hsa)
- mhc2dab: implicated via orthology, IEA based on HLA-DPB1 (Hsa)
- serpine1: marker via orthology, IEA based on SERPINE1 (Hsa); IEA based on SERPINE1 (Hsa), Serpine1 (Rno) | implicated via orthology, IEA based on Serpine1 (Rno)
- il6: marker via orthology, IEA based on Il6 (Rno); IEA based on IL6 (Hsa), Il6 (Rno) | implicated via orthology, IEA based on Il6 (Rno)
- gstm.2: implicated via orthology, IEA based on GSTM1 (Hsa)
- actr2b: marker via orthology, IEA based on ACTR2 (Hsa)
- shha: marker via orthology, IEA based on Shh (Rno)
- vegfaa: marker via orthology, IEA based on Vegfa (Rno)
- mmp9: implicated via orthology, IEA based on Mmp9 (Rno) | marker via orthology, IEA based on MMP9 (Hsa), Mmp9 (Rno)
- si:dkey-78a14.5: implicated via orthology, IEA based on NAT1 (Hsa); IEA based on NAT2 (Hsa)
- il12bb: marker via orthology, IEA based on Il12b (Rno)
- f3a: marker via orthology, IEA based on F3 (Rno)
- ppp1r9ba: marker via orthology, IEA based on PPP1R9B (Hsa)
- hmgb1b: marker via orthology, IEA based on Hmgb1 (Rno)
